macrophage - Heart
Homo sapiens, Enrichr library HuBMAP ASCTplusB augmented 2022

Set type: marker genes of a cell type
Resource: https://hubmapconsortium.github.io/ccf-asct-reporter/

Genes (103):
- ACOT2 (acyl-CoA thioesterase 2)
- ADORA3 (adenosine A3 receptor)
- AGT (angiotensinogen)
- AIF1 (allograft inflammatory factor 1)
- ALDOC (aldolase, fructose-bisphosphate C)
- ALOX5 (arachidonate 5-lipoxygenase)
- APOBEC2 (apolipoprotein B mRNA editing enzyme catalytic subunit 2)
- ASB2 (ankyrin repeat and SOCS box containing 2)
- BST2 (bone marrow stromal cell antigen 2)
- C11orf21 (chromosome 11 open reading frame 21)
- C14orf180 (chromosome 14 open reading frame 180)
- C1QA (complement C1q A chain)
- C1QB (complement C1q B chain)
- C1QC (complement C1q C chain)
- CAV3 (caveolin 3)
- CCR1 (C-C motif chemokine receptor 1)
- CD14 (CD14 molecule)
- CD4 (CD4 molecule)
- CD53 (CD53 molecule)
- CD74 (CD74 molecule)
- CD86 (CD86 molecule)
- CKM (creatine kinase, M-type)
- CKMT2 (creatine kinase, mitochondrial 2)
- CLEC10A (C-type lectin domain containing 10A)
- CMKLR1 (chemerin chemokine-like receptor 1)
- COBL (cordon-bleu WH2 repeat protein)
- COX4I2 (cytochrome c oxidase subunit 4I2)
- COX6A2 (cytochrome c oxidase subunit 6A2)
- COX7A1 (cytochrome c oxidase subunit 7A1)
- CSF1R (colony stimulating factor 1 receptor)
- CSRP3 (cysteine and glycine rich protein 3)
- CYBB (cytochrome b-245 beta chain)
- DBNDD2 (dysbindin domain containing 2)
- DOK7 (docking protein 7)
- DUSP13B (dual specificity phosphatase 13B)
- DUSP26 (dual specificity phosphatase 26)
- F13A1 (coagulation factor XIII A chain)
- FABP3 (fatty acid binding protein 3)
- FBXO40 (F-box protein 40)
- FCGR3A (Fc gamma receptor IIIa)
- FGD3 (FYVE, RhoGEF and PH domain containing 3)
- FGR (FGR proto-oncogene, Src family tyrosine kinase)
- FITM1 (fat storage inducing transmembrane protein 1)
- FOLR2 (folate receptor beta)
- GNA15 (G protein subunit alpha 15)
- HCK (HCK proto-oncogene, Src family tyrosine kinase)
- HHATL (hedgehog acyltransferase like)
- HLA-DMB (major histocompatibility complex, class II, DM beta)
- HLA-DPA1 (major histocompatibility complex, class II, DP alpha 1)
- HLA-DRA (major histocompatibility complex, class II, DR alpha)
- HLA-DRB1 (major histocompatibility complex, class II, DR beta 1)
- HRC (histidine rich calcium binding protein)
- HSPB3 (heat shock protein family B (small) member 3)
- IL10RA (interleukin 10 receptor subunit alpha)
- ITGAM (integrin subunit alpha M)
- ITGB2 (integrin subunit beta 2)
- KLHL31 (kelch like family member 31)
- KLHL41 (kelch like family member 41)
- LCP2 (lymphocyte cytosolic protein 2)
- LGALS3BP (galectin 3 binding protein)
- LILRB2 (leukocyte immunoglobulin like receptor B2)
- LMOD2 (leiomodin 2)
- LMOD3 (leiomodin 3)
- LY86 (lymphocyte antigen 86)
- MB (myoglobin)
- MPEG1 (macrophage expressed 1)
- MS4A4A (membrane spanning 4-domains A4A)
- MYOZ2 (myozenin 2)
- NCF4 (neutrophil cytosolic factor 4)
- NMRK2 (nicotinamide riboside kinase 2)
- NR0B2 (nuclear receptor subfamily 0 group B member 2)
- PEBP4 (phosphatidylethanolamine binding protein 4)
- PGAM2 (phosphoglycerate mutase 2)
- PIK3R5 (phosphoinositide-3-kinase regulatory subunit 5)
- PLN (phospholamban)
- PPP1R1A (protein phosphatase 1 regulatory inhibitor subunit 1A)
- PRIMA1 (proline rich membrane anchor 1)
- RAMP1 (receptor activity modifying protein 1)
- RAMP3 (receptor activity modifying protein 3)
- RD3L (RD3 like)
- RILP (Rab interacting lysosomal protein)
- RNASE1 (ribonuclease A family member 1, pancreatic)
- RNASE6 (ribonuclease A family member 6)
- SASH3 (SAM and SH3 domain containing 3)
- SGCA (sarcoglycan alpha)
- SIGLEC1 (sialic acid binding Ig like lectin 1)
- SLA (Src like adaptor)
- SLC2A4 (solute carrier family 2 member 4)
- SLC5A1 (solute carrier family 5 member 1)
- SLCO2B1 (solute carrier organic anion transporter family member 2B1)
- SMCO1 (single-pass membrane protein with coiled-coil domains 1)
- SMPX (small muscle protein X-linked)
- SRL (sarcalumenin)
- STYXL2 (serine/threonine/tyrosine interacting like 2)
- TCAP (titin-cap)
- TMEM176B (transmembrane protein 176B)
- TNNC1 (troponin C1, slow skeletal and cardiac type)
- TNNI3 (troponin I3, cardiac type)
- TRIM54 (tripartite motif containing 54)
- TRIM63 (tripartite motif containing 63)
- TYROBP (transmembrane immune signaling adaptor TYROBP)
- UNC45B (unc-45 myosin chaperone B)
- VSIG4 (V-set and immunoglobulin domain containing 4)
